Set: PMC7553275-ppat.1008851.s008.xlsx-Up Eaec Sig 0 05-GeneSymbol
Species: Homo sapiens
Database: Enrichr library Rummagene signatures
Study: PMC7553275
Set type: gene sets mined from supplementary tables of open-access papers
Resource: https://rummagene.com/

Labelled up (525):
SEMA7A, SIK1, CA12, RAB9A, SLC2A1, HES5, DRC10, AGPAT2, BAG4, TNFSF12-TNFSF13, SCAND1, CLDN12, ISY1-RAB43, MTHFD2, TMEM141, SCD, DUSP1, PROC, GPN2, BCL3, RRAD, SYT8, CDC34, POU2F3, DAG1,
ABI3BP, ADAMTS15, DUSP4, PER1, ZYX, SNRPB, PRSS3, SLC75A1, RNF126, CYP1B1, MUC1, SMIM3, SPIN4, SIRT6, PIM1, MT-ND2, LGALS9B, IER5L, CCNJL, EREG, NDEL1, SFN, MAP1LC3B2, GNAZ, NECTIN4,
LOXL4, RPS19BP1, VEGFB, TMEM219, CPEB3, NELFA, PLAUR, OTUD1, PICALM, WIPF3, ELAVL1, RPS9, NHERF2, IER3, DDIT3, EFNA1, PMF1, KRT16, SHPK, RPP25, H1-10, TFAP2A, MT-CYB, PYCARD, EDC3,
WEE1, RPS5, RAB5C, LAMTOR4, ZFP36, ARPC1A, OVOL1, CEACAM1, DAPK3, MMP14, CLIC3, WNT10A, DNAJC4, FHL2, UBXN1, LGALS9, PITX1, USP38, PABIR2, PPP3CB, SH3RF1, GAN, RBM27, VKORC1, HSD17B12,
ZNF503, DPYSL2, PFN1, CTSD, MED11, LDLR, TSPYL2, EDN2, VAMP2, UBE2B, MT-ND1, SYNGR2, CPD, SDCBP2, NEDD8, BCL10, HBEGF, CEACAM6, RGMB, CHMP4B, GSKIP, ETS2, HMGB2, KLK1, BMF,
FSTL3, TSC22D1, UBALD2, CDKN1C, IER2, HMGA1, MAN1A1, INAFM1, MT-ATP6, ZNF358, HCFC1R1, IRF1, PSG4, ISY1, ATP6V1A, LURAP1L, MNT, MT-ND5, RRAGC, CEBPB, EHD2, DCAF15, GRAMD1A, VASP, TPBG,
RNF224, ELOVL5, TNFRSF21, RAB5A, ABHD14B, NCCRP1, PRSS3P2, THOC6, PSG1, ARL6IP1, ME1, PCK1, PSMA2, MVK, RPIA, CXCL1, CLK3, MXD1, SLC5A3, CA9, IER3IP1, ELOVL1, LHFPL2, BBC3, JUNB,
CHCHD5, SHMT2, HSPA1B, CST3, ARL8A, MSMO1, DGKE, PCDH9, OASL, SERTAD2, NCEH1, CSNK2B, HSF2, VDAC1, PROSER2, CHCHD10, E2F3, ENKD1, TPD52, AREG, GNAI1, RPL28, ACSL4, PDLIM4, APRT,
TMBIM1, TPRA1, UGCG, NLRC5, KHDC4, FPGS, SQLE, PLA2G3, HSPA1A, ID1, LMO7, VSTM2L, IGFBP1, TSKU, F2R, PERM1, LGMN, PSMA1, AQP5, MAPRE3, PEDS1-UBE2V1, TMEM74B, PLBD2, MT-CO2, VIPR1,
OTUB2, TNS4, PHGDH, PIM3, FTL, MB21D2, SPPL3, CYP1A1, ADRA1D, NKIRAS2, CKB, KCNK5, CDC42EP5, MTPN, CRABP2, GNAS, IRF7, TMEM134, TRAPPC6B, CDC50A, STARD10, FCHO1, PARD6B, DUSP6, RHOV,
CERS5, GCOM1, RPS19, METRNL, TUFT1, PSG7, RAD23B, PRSS22, HSF1, PICK1, FOXO3, SLC34A2, AMN, RAC1, C1QL1, CNN2, YPEL3, ATP1B1, MSI2, MT-ND3, PEDS1, TJAP1, SEC24A, AHRR, GIPR,
TBX3, SLC1A5, PPP1R15A, RYBP, SETSIP, PSG9, PSG6, RPS15, ID3, POLR2I, PAFAH1B2, CTDNEP1, ZNF524, RPL13, ISG15, JUN, PABPN1, LMNA, FAAP20, MT-CO3, RPS28, PMF1-BGLAP, TMUB2, LGALS9C, PHLDA3,
ECH1, MT-ATP8, CDYL2, FOXA3, FOS, CDKN1A, HMGCS1, MIDN, PRSS1, NUDT4, HTR1D, SLC15A3, BCL2L1, PPP2CA, CCDC85B, SHC2, PDLIM1, INSIG1, SULT2B1, FKBP1B, COX6B2, PLLP, DDIT4, YJU2, ERRFI1,
ZFP91, CYSRT1, TMEM41B, TUBB, MRPL23, MAFF, WNT7B, KRT17, FUT1, LRRC42, RBM15, SET, COA8, PRSS2, TMEM238L, GRINA, NAT14, CBX4, TMEM160, MZT2A, ATF6B, PSAT1, DUSP5, EEIG1, MAP1LC3B,
PRXL2C, PRR13, PPP1R14B, NR1D1, DPM3, GLIS3, SMURF2, ST3GAL4, MAPK1IP1L, GRPEL2, YOD1, SLC20A1, STX4, TIMP1, ARL4C, ATF3, MZT2B, URAD, FGFBP1, BHLHE40, PRDM1, TIMP2, PIAS4, LY6E, SPOCD1,
GPSM3, SEC61A1, PSG8, RPS2, ZFAND2B, PMP22, TNFSF12, SCNN1A, CXCL3, CITED4, GFPT1, FXYD5, EHF, OXSR1, CDX2, DLL1, RBPMS, BAIAP2L2, HS3ST1, NPC1L1, PTP4A1, SUDS3, MARK4, CAMK2N1, PPP1R14C,
MVD, SREBF1, GDF15, MT-ND4, SSNA1, MBOAT7, EGFL7, MRPS6, CD81, CLDN9, H1-3, CARS1, ZFP36L2, ADM, TMED7-TICAM2, CDKN1B, TPP1, MAX, PLOD2, TOX3, TRIB3, KLF5, TIPARP, PDE9A, UBALD1,
UBOX5, CXCL2, DDAH2, POLR2M, PGLS, WBP2, TNFSF9, KISS1R, COMTD1, GAD1, SARAF, ALDH1A3, ABHD17C, CBLC, BABAM1, FGF19, TGFB1I1, S100A14, UBTD1, GPRC5C, STARD4, GTF3C5, PDK4, CCN2, MT-ND4L,
FEM1B, YARS1, JUND, R3HDM4, SECTM1, FOXQ1, KLF4, CDC25B, ENTPD8, RANBP9, SLC7A5, RPL18, NFE2L2, KRT10, TSPO, AEBP2, CLIC1, PSAPL1, PCSK9, DHCR7, SIPA1, SOS1, PSG3, MAPK3, MYADM,
CD70, PBXIP1, CHMP4BP1, AGPAT1, PRRX2, TMED7, NDUFA11, RPLP1, GOLT1A, PCYT2, PLAU, STC2, ZFP36L1, LIMK2, ENO2, CEACAM5, LRRN4, TSC22D3, HSD17B7, HYAL2, BRI3, SLC17A9, BTG2, PCBP2, SNTB1,
MYZAP, CDK2AP2, CPNE7, BBLN, ATP5F1D, DUSP10, ARPC4, CEACAM7, LTB, CLDN4, ADAP1, IGFBP3, TCIM, LNX2, SERTAD3, H1-0, PXDC1, TMUB1, ASPHD1, DLK2, PPP3R1, TGFB1, COPE, PRRC1, H2BC5
